Organism: Homo sapiens
Source: MSigDB 2026.2.Hs, GO biological process

Members (6):
- AURKA (aurora kinase A)
- CCDC66 (coiled-coil domain containing 66)
- HDAC6 (histone deacetylase 6)
- KIF19 (kinesin family member 19)
- NEDD9 (neural precursor cell expressed, developmentally down-regulated 9)
- RRP7A (ribosomal RNA processing 7 homolog A)

Set: GOBP_CILIUM_DISASSEMBLY
cilium disassembly
Exact source: GO:0061523
